Organism: Homo sapiens
Source: Gene Ontology annotations
Aspect: biological process
Evidence codes: IEA electronic annotation; ISS sequence or structural similarity

Genes annotated directly (1):
- IRF8 (interferon regulatory factor 8): involved in, ISS; IEA

GO term: plasmacytoid dendritic cell differentiation
The process in which a relatively unspecialized hemopoietic precursor cell acquires the specialized features of a plasmacytoid dendritic cell.
Identifier: GO:0002273
Parent terms: is a plasmacytoid dendritic cell activation; is a dendritic cell differentiation
